# Growth Hormone Signaling Pathway

Organism: Mus musculus
Source: SMPDB, Enrichment Map gene sets
Note: members projected from human orthologs

Genes (19):
Ghr, Stat5a, Gh, Stat5b, Slc2a4, Mapk3, Shc1, Mapk1, Jak2, Irs1, Map2k1, Prkca, Rps6ka1, Ins2, Plcg1, Hras, Ptpn6, Grb2, Raf1

Identifier: SMP0120947
